# Retention of urine

Organism: Homo sapiens
Source: Enrichr library PheWeb 2019
Set type: genes mapped to variants associated with a trait
Resource: http://pheweb.sph.umich.edu/

Genes (22):
- ATOH1 (atonal bHLH transcription factor 1)
- C1orf159 (chromosome 1 open reading frame 159)
- CCDC102B (coiled-coil domain containing 102B)
- CCDC88A (coiled-coil and HOOK domain protein 88A)
- CEP83 (centrosomal protein 83)
- CNOT6 (CCR4-NOT transcription complex subunit 6)
- CTD-2215E18.1
- EPS15 (epidermal growth factor receptor pathway substrate 15)
- IRAG1 (inositol 1,4,5-triphosphate receptor associated 1)
- LHPP (phospholysine phosphohistidine inorganic pyrophosphate phosphatase)
- MYO9A (myosin IXA)
- PABPC4L (poly(A) binding protein cytoplasmic 4 like)
- PXDNL (peroxidasin like)
- RBFOX1 (RNA binding fox-1 homolog 1)
- REEP3 (receptor accessory protein 3)
- RPAP2 (RNA polymerase II associated protein 2)
- RPS6KC1 (ribosomal protein S6 kinase C1)
- SRRM4 (serine/arginine repetitive matrix 4)
- TRRAP (transformation/transcription domain associated protein)
- TYW1 (tRNA-yW synthesizing protein 1 homolog)
- VWA5A (von Willebrand factor A domain containing 5A)
- WWOX (WW domain containing oxidoreductase)
